Organism: Homo sapiens
Source: Harmonizome dataset Reactome Pathways 2014
Set type: pathway

Genes (179):
PDGFB, NR4A1, PIK3CA, PRKCD, GSK3B, TRIB3, HLA-E, PRKACB, LCK, CD300LB, NRAS, MAPKAP1, FGF2, PLCG1, PIK3CD, FGF8, PRKCE, TNRC6C, CD300E, TREM1, PHLPP1, KLRK1, AKT1S1, YWHAB, ITPR2,
IRS1, FGF16, PDGFRB, CD80, ADCY7, FGFR3, FGF5, AGO1, PIK3CB, KRAS, CHUK, HBEGF, SIRPB1, GRK2, EGF, KLRD1, ADCY8, THEM4, FGF9, FGFR1, PTEN, PIK3R2, MLST8, FGF19, FGF7,
CD28, FGF6, PDE1C, CALM1, FGF3, GRB2, FOXO4, TNRC6B, PIK3R3, JAK2, TREM2, ERBB2, ADCY9, NCR2, PDGFRA, PRKAR2A, KIT, SYK, RAF1, MDM2, LAT, CASP9, SIGLEC16, MIR26A1, MIR26A2,
RICTOR, TNRC6A, FGF10, FOXO3, ADCY6, ITPR3, IRS2, FGF22, AGO2, NRG4, PRKACA, BTK, PHLPP2, TYK2, BTC, VAV1, PRKCA, ITPR1, B2M, PRKCG, PDE1B, AKT1, KIR2DS4, KLRC2, FGFR2,
FGF4, CLEC5A, IL6R, FGF23, MTOR, AGO3, FGFR4, CD86, HRAS, KIR2DS5, TRAT1, CDKN1B, PDPK1, FGF18, KLB, LCP2, MOV10, SIGLEC14, FGF1, MAPK1, SOS1, MAP2K1, NRG1, ERBB4, PDE1A,
CD19, KL, NRG2, PRKACG, PLCG2, TSC2, SIGLEC15, AKT2, KITLG, GRAP2, AGO4, PIK3R1, EGFR, ADCY4, FOXO1, FGF17, GSK3A, CAMK4, JAK1, GAB1, BAD, RAC1, NRG3, FGF20, KIR2DS2,
PRKAR2B, HLA-B, MAPK3, ADCY3, CREB1, VAV2, ADCY2, ERBB3, CDK1, TYROBP, SHC1, FYN, MAP2K2, FRS2, PRKAR1A, HLA-C, RPS6KB2, PDGFA, PRKAR1B, ADCY1, IL6ST, VAV3, AKT3, EREG, ADCY5,
CDKN1A, PTPN11, KIR3DS1, IL6

Gene list: DAP12 interactions
Link: http://www.reactome.org/PathwayBrowser/#/R-HSA-2172127
